FOXN3 (forkhead box N3)
Homo sapiens, ChEA3 tissue library, liver

Content: genes co-expressed with the factor in samples of this tissue

Co-expressed genes (300):
PTEN, ZRANB1, DPY19L4, SYNJ2BP, TAOK1, RP11-204M4.2, NFATC3, RP11-262H14.11, GNPNAT1, RP11-815J4.6, SEC16B, WDR89, LRRC63, AC007283.4, CEP164P1, CCDC196, NBPF1, ACOT6, ZNF518A, FDPSP3, TPTE2P5, OR2C3, DENND6A, GTF2IP7, AP002884.2,
POLR1HASP, HAPSTR1, FXYD6-FXYD2, RP11-1036E20.7, XXBAC-BPG181B23.6, SPTLC1P1, CTB-20D2.1, SUGT1, GS1-114I9.3, KIAA0040, EEF1DP3, MGAT2, SIGLEC22P, GCSHP3, TRIL, LRRC7, RP11-553K23.2, SAA2-SAA4, NUDT3, IQSEC3, SRP54-AS1, CLDN34, UHRF2P1, RP11-551L14.4, BMS1P4,
PRICKLE2, LMAN1L, MRPL35P3, RNASE4, ERICH6, GPR79P, TEX12, DCP1A, GOLGA8M, CA5B, ABCB1, ADIPOQ, FAM91A1, RP11-702H23.2, OR5AK2, BMS1P2, PARGP1, RP11-128B16.5, SUGT1P3, RP11-73B2.6, RP11-353N4.5, ADAM20P1, AC092798.2, PRSS51, CASP8AP2,
HNRNPCP2, RP11-231C14.6, SMIM2, LRP2BP, LRRC77P, ROCK1, PZP2P, RP11-382B18.5, HCG27, IMPA1P1, SMAD1, INSL6, CC2D2B, RP11-15H20.8, NKAPP1, TUBAP4, RP11-369J21.13, NT5C1B, UBXN8, RP11-403I13.4, CLCP1, FAM91A3P, ITGA9, R3HDM2, BMS1P1,
AC005779.2, ZP3RP, PCBP2P1, GLUD1P2, TMEM260, HMGN2P28, RP11-98L12.2, YTHDF3, PSMB3P2, RP11-84A14.6, SIGLEC12, LINC01347, CCPG1, MRPS31P5, ENPP7P4, HYCC2, HNRNPA1P62, PGBD4P3, AC007228.8, BMS1P7, AC092835.2, GNRHR, CHRNB2, AC007389.1, BP-2171C21.2,
RP11-206L10.8, RP11-727A23.1, RP11-236F9.2, PPIEL, AC130709.1, OR5BT1P, RP11-505K9.4, RBM8B, GLUD1P3, ESRRAP2, PDZK1P1, CSNK2A3, HCG22, RP11-574E24.3, SCAMP1, CCDC179, RP11-475I24.9, ULK4P2, AC243587.1, HMGN2P5, RP11-100G15.12, AC004381.8, HMGN2P35, RP11-1221G12.2, RP11-403I13.9,
RP11-508N22.9, DPPA2P4, LILRA3, RP11-50E11.2, CTD-2104P17.1, PGA5, BMS1P21, SPINK7, FGF10, YWHAEP7, RP11-605P22.1, TRGV2, RP11-111F5.5, XX-FW81066F1.2, ST13P5, RP11-342A23.1, RP5-1021I20.4, RP11-456N14.6, ALG10, RP11-346J10.2, ANTXRLP1, SCIMP, CLIC4P1, RP11-157L3.6, RP13-210D15.4,
FAM25A, MRPS6P2, HSFY2, GUCY1A2, GLUD1P6, RP11-104G3.2, RPS21P4, RP11-478C6.2, TRIM26BP, TSSK1B, PSPC1P1, RBBP4P2, PPP1R2P2, RP11-330M2.4, RP5-937E21.8, ZFP92, ZNF705EP, CTD-2285G11.1, ACSM5P1, CH17-478G19.2, API5P2, TRGV1, OAZ3, RSU1P3, FADS2B,
INHCAP, RP11-343C2.7, RP11-848P1.9, ADAD2, CLCA4, RPL13P6, LIMD1, SLC6A21P, CTD-2666L21.1, SIGLEC14, AC213203.1, ADAP2, RP11-15B24.3, AL365273.1, RAB11FIP2, SCGB1A1, RP11-741G21.1, CALML3, RP11-407P15.1, RP11-274B21.13, PDXDC1, MEI4, RP11-464D20.2, PFN1P3, IDI2,
SMURF2P1, C11orf97, CTD-2547E10.6, UBE2L2, RP3-454G6.2, SIGLEC10, RP11-343C2.9, FBP2, RP11-834C11.7, MUC22, RP4-614O4.11, TPRG1, FAM238A, RP11-69H7.2, OFD1P6Y, SLC25A52, MRPS31P4, OR6M3P, RPSAP41, ZNF839P1, ST3GAL1P1, PRIM2, AC000095.12, RP11-795F19.5, RP3-465N24.5,
RP11-497H16.7, EEF1DP2, AC093642.5, RP11-467J12.4, TLCD4-RWDD3, AC018735.1, MT1CP, RP11-403P17.5, LDHAL6B, RP11-252A24.2, RP11-23J9.7, RP11-10G12.2, TIRAP, RP11-576N17.3, RP11-123K3.4, RP11-572F4.1, CTD-2313N18.7, ADRB3, DEFB109D, C3orf80, RP11-146B14.1, MED28P7, HMGN2P38, OR7E47P, CR848007.2,
IFITM4P, RP11-25H11.1, LRTM3, CREB1, RP11-885B4.2, RP11-495P10.10, RP11-903H12.5, RP11-697N18.3, RP11-1281K21.2, RP11-303G3.6, NUTM2D, BMS1P3, SEC22B, VSTM2A, AC023908.1, RP11-690I21.3, PDXDC2P, PCBP2, KIF27, CHL1, CTC-312O10.2, H3P4, RPL23AP57, CTC-490E21.12, PKD1L3
